PMC2963103__F1
Homo sapiens, Harmonizome dataset PFOCR Pathway Figure Associations 2024

Normal biology of the VHL-HIF axis in the setting of (A) normoxia and (B) hypoxia (Pathway Figure Optical Character Recognition, )

Study: PMC2963103
Link: https://pfocr.wikipathways.org/figures/PMC2963103__F1.html
Set type: pathway
Association: protein-pathway associations extracted from figures in published literature
Measurement: association by literature curation

Genes (8):
VHL BNIP3 EPO TGFA MTOR MAPKAPK3 EGFR MAPKAPK2
